Relations of Homo sapiens CKMT1B in curated interaction databases, through Pathway Commons

CKMT1B interacts with A2M (IntAct) [PMID 17174955]; ACTB (IntAct) [PMID 17174955]; AIFM1 (BioGRID) [PMID 34079125]; ALDOA (BioGRID) [PMID 26344197]; ALDOC (BioGRID) [PMID 26344197]; ALPP (IntAct) [PMID 17174955]; APOD (IntAct) [PMID 17174955]; APOO (BioGRID) [PMID 32877691]; ARHGAP36 (IntAct/BioGRID) [PMID 32203420]; ARHGEF15 (BioGRID) [PMID 32203420]; ARHGEF26 (BioGRID) [PMID 32203420]; ARHGEF39 (BioGRID) [PMID 32203420]; ARIH2OS (IntAct/BioGRID) [PMID 30021884]; ARL8B (IntAct) [PMID 17174955]; ASAH1 (IntAct) [PMID 17174955]; ASB9 (IntAct/BioGRID) [PMID 20302626, 24337577, 26186194, 28514442, 32296183, 33961781]; ATP5F1A (IntAct) [PMID 17174955]; ATP5F1B (IntAct) [PMID 17174955]; ATP6V0D1 (IntAct) [PMID 17174955]; ATP6V1A (IntAct) [PMID 17174955]; ATP6V1B2 (IntAct) [PMID 17174955]; AZU1 (IntAct) [PMID 17174955]; BAG1 (BioGRID) [PMID 34428256]; BIRC3 (BioGRID) [PMID 30948266]; BMI1 (BioGRID) [PMID 24457600].
CKMT1B interacts with CA2 (BioGRID) [PMID 24981860]; CALM1 (BioGRID) [PMID 15840729]; CALM2 (BioGRID) [PMID 15840729]; CALM3 (BioGRID) [PMID 15840729]; CAPN6 (IntAct) [PMID 17174955]; CBL (BioGRID) [PMID 36470425]; CD274 (BioGRID) [PMID 32941674]; CDK7 (BioGRID) [PMID 36042349]; CEP135 (IntAct) [PMID 35709258]; CFTR (IntAct/BioGRID) [PMID 26618866, 36012204]; CKM (IntAct/BioGRID) [PMID 32296183]; CKMT2 (IntAct/BioGRID) [PMID 28514442, 33961781]; CLPB (BioGRID) [PMID 32877691]; COPS7B (BioGRID) [PMID 24981860]; COX4I1 (BioGRID) [PMID 34079125]; CRIP1 (BioGRID) [PMID 26344197]; CTBP2 (BioGRID) [PMID 24981860]; CTNNA3 (IntAct/BioGRID) [PMID 32296183]; CTSG (IntAct) [PMID 17174955]; CUL3 (BioGRID) [PMID 21145461]; CYP11A1 (IntAct) [PMID 17174955]; CYP19A1 (IntAct) [PMID 17174955]; DDOST (IntAct) [PMID 17174955]; DIABLO (BioGRID) [PMID 32877691]; DLST (IntAct) [PMID 17174955].
CKMT1B interacts with DNM1L (IntAct/BioGRID) [PMID 29128334, 30914652]; EFTUD2 (BioGRID) [PMID 28515276]; EGFR (BioGRID) [PMID 28065597]; EIF1B (IntAct) [PMID 17353931]; EIF6 (IntAct) [PMID 17353931]; EMC2 (BioGRID) [PMID 27342126]; EPB41 (BioGRID) [PMID 24981860]; EPHX1 (BioGRID) [PMID 26344197]; ESR1 (IntAct/BioGRID) [PMID 31527615]; ESR2 (BioGRID) [PMID 29509190]; FADD (IntAct/BioGRID) [PMID 30561431]; FGD5 (BioGRID) [PMID 32203420]; FUBP3 (BioGRID) [PMID 35831314]; FZR1 (BioGRID) [PMID 33306668]; GALK1 (BioGRID) [PMID 26344197]; GAPDH (IntAct) [PMID 17174955]; GAPDHS (BioGRID) [PMID 33961781]; GBA1 (IntAct) [PMID 17174955]; GLB1 (IntAct) [PMID 17174955]; GPD1L (BioGRID) [PMID 26344197]; GUSB (IntAct) [PMID 17174955]; HDAC5 (BioGRID) [PMID 21081666]; HECW2 (BioGRID) [PMID 24163370]; HLA-B (IntAct) [PMID 17353931]; HNRNPA1 (BioGRID) [PMID 25324306].
CKMT1B interacts with HPCA (IntAct/BioGRID) [PMID 32296183]; HSCB (IntAct/BioGRID) [PMID 28380382]; HSPA5 (IntAct) [PMID 17174955]; HSPD1 (IntAct) [PMID 17174955]; HSPE1 (BioGRID) [PMID 26344197]; HTRA2 (IntAct/BioGRID) [PMID 31617661]; IGBP1 (BioGRID) [PMID 22939629]; IKBKE (IntAct) [PMID 17353931]; IMMP1L (IntAct/BioGRID) [PMID 31617661]; IMMP2L (IntAct/BioGRID) [PMID 31617661]; IQCB1 (IntAct/BioGRID) [PMID 21565611]; ITFG1 (BioGRID) [PMID 25437307]; ITGA8 (IntAct/BioGRID) [PMID 30021884]; JPH3 (IntAct) [PMID 32814053]; JUN (IntAct) [PMID 25609649]; KAT6B (IntAct/BioGRID) [PMID 30021884]; L1TD1 (IntAct) [PMID 25702638]; LACTB (IntAct/BioGRID) [PMID 31617661, 33961781]; LAMB3 (IntAct/BioGRID) [PMID 26496610]; LCORL (IntAct/BioGRID) [PMID 24981860]; LMTK3 (IntAct/BioGRID) [PMID 35384245]; LRRK2 (IntAct) [PMID 31046837]; MAOA (IntAct) [PMID 17174955]; MAP1B (BioGRID) [PMID 35777956]; MAPT (IntAct) [PMID 32812023, 35063084].
CKMT1B interacts with MPO (IntAct) [PMID 17174955]; MX1 (IntAct) [PMID 30833792]; MYCN (BioGRID) [PMID 35013218]; NTRK1 (BioGRID) [PMID 25921289]; NUTF2 (IntAct/BioGRID) [PMID 32296183]; OCIAD1 (BioGRID) [PMID 32877691]; OCM (IntAct/BioGRID) [PMID 32296183]; OGT (BioGRID) [PMID 32994395]; OMA1 (IntAct/BioGRID) [PMID 31617661]; OPA1 (BioGRID) [PMID 32877691]; PAK4 (IntAct) [PMID 29100370]; PARL (IntAct/BioGRID) [PMID 31617661]; PGAM1 (BioGRID) [PMID 26344197]; PHB2 (BioGRID) [PMID 34079125]; PIH1D1 (BioGRID) [PMID 28515276]; PMAIP1 (BioGRID) [PMID 32913203]; PPP1R16A (IntAct/BioGRID) [PMID 32296183]; PRKN (BioGRID) [PMID 35256949]; PRTN3 (IntAct) [PMID 17174955]; PSMC3 (IntAct/BioGRID) [PMID 32296183]; RAF1 (IntAct) [PMID 37045861]; RBM39 (BioGRID) [PMID 28302793]; RC3H1 (BioGRID) [PMID 30209976]; RECQL4 (BioGRID) [PMID 29229926]; RIPK4 (IntAct) [PMID 26972000].
CKMT1B interacts with RXRG (IntAct/BioGRID) [PMID 32296183]; SCARB2 (IntAct) [PMID 17174955]; SERBP1 (BioGRID) [PMID 28695742]; SFRP4 (IntAct/BioGRID) [PMID 24412244]; SFXN1 (BioGRID) [PMID 34079125]; SLC25A12 (BioGRID) [PMID 32877691]; SLC25A5 (IntAct/HPRD) [PMID 11602586, 17174955]; SLC25A51 (BioGRID) [PMID 32877691]; SLC25A6 (IntAct) [PMID 17174955]; SLC34A1 (IntAct/BioGRID) [PMID 30021884]; SNRNP70 (BioGRID) [PMID 29802200]; SOX2 (BioGRID) [PMID 34732716]; STS (IntAct) [PMID 17174955]; SUMF2 (BioGRID) [PMID 35831314]; SURF1 (BioGRID) [PMID 32877691]; SUZ12 (BioGRID) [PMID 24457600]; TIMM29 (BioGRID) [PMID 32877691]; TPM2 (BioGRID) [PMID 26344197]; TPM3 (BioGRID) [PMID 26344197]; TPP1 (IntAct) [PMID 17174955]; TRAF3 (BioGRID) [PMID 34745083]; TRIM67 (BioGRID) [PMID 36215168]; UFL1 (BioGRID) [PMID 32807901]; VDAC1 (IntAct/HPRD) [PMID 7525559, 17174955]; WFS1 (IntAct) [PMID 32814053].
CKMT1B interacts with YME1L1 (IntAct/BioGRID) [PMID 31617661]; YWHAZ (IntAct) [PMID 15161933].